embryonic/larval hindgut muscle cell
Drosophila melanogaster, FlyBase phenotype annotations (phenotypic class, or the anatomical structure affected)

Muscle cell of a muscle of the embryonic or larval hindgut.

Identifier: FBbt:00001053
Parent terms: is a larval visceral muscle cell; is a hindgut muscle cell; is a somatic cell of embryonic/larval hindgut

Genes whose perturbation gives this phenotype (1):
- AMPKalpha (AMP-activated protein kinase alpha subunit): AMPKα<Δ39> PMID:20478298
